Organism: Homo sapiens
Source: miEAA, NPInter precursor

microRNAs (2):
- hsa-mir-216b
- hsa-mir-411

microRNA set: NONHSAG030035
